Organism: Homo sapiens
Source: GenCC gene-disease validity submissions

Genes (3):
- SMOC2 (SPARC related modular calcium binding 2): limited (autosomal recessive, Ambry Genetics); strong (autosomal recessive, Labcorp Genetics (formerly Invitae)) PMID:22152679 PMID:23317772; strong (autosomal recessive, G2P) PMID:22152679
- SSUH2 (ssu-2 homolog): supportive (autosomal dominant, Orphanet) PMID:27680507
- VPS4B (vacuolar protein sorting 4 homolog B): supportive (autosomal dominant, Orphanet) PMID:27247351

Disease: dentin dysplasia type I
Identifier: MONDO:0007436
